Disease: Stargardt disease 1
Species: Mus musculus
Database: Rat Genome Database disease ontology annotations
Description: A stargardt disease that is characterized by juvenile-onset macular dystrophy with rapid central visual impairment, progressive bilateral atrophy of the foveal retinal pigment epithelium, and the frequent appearance of yellowish flecks, defined as lipofuscin deposits, around the macula and/or in the central and near-peripheral areas of the retina and has material basis in homozygous or compound heterozygous mutation in the ABCA4 gene on chromosome 1p22.
Identifier: DOID:0061241
Synonyms: Macular dystrophy with flecks type 1; SEVERE EARLY-CHILDHOOD-ONSET RETINAL DYSTROPHY; Stargardt disease, recessive; STGD1
Parent terms: is a autosomal recessive disease; is a Stargardt disease; is a Retinal Dystrophy, Early Onset Severe
Evidence codes: IMP mutant phenotype; ISO sequence orthology

Genes annotated directly (6):
- Abca4 (ATP-binding cassette, sub-family A member 4): IMP PMID:18463687; ISO from OMIM; ISO from ClinVar PMID:10090887; 1 more | susceptibility, ISO PMID:22328824; ISO PMID:24342785 | treatment, ISO PMID:18463687
- Prph2 (peripherin 2): ISO from ClinVar PMID:10627133
- Prom1 (prominin 1): ISO from ClinVar PMID:17605048
- Cngb3 (cyclic nucleotide gated channel beta 3): ISO from ClinVar PMID:15712225
- Elac2 (elaC ribonuclease Z 2): ISO from ClinVar PMID:28492532
- Best1 (bestrophin 1): ISO from ClinVar PMID:10854112
